cutaneous porphyria
Mus musculus, Alliance of Genome Resources disease annotations

An autosomal recessive porphyria that is due to a deficiency of UROPORPHYRINOGEN III SYNTHASE in the BONE MARROW; also known as congenital erythropoietic porphyria. This disease is characterized by SPLENOMEGALY; ANEMIA; photosensitivity; cutaneous lesions; accumulation of hydroxymethylbilane; and increased excretion of UROPORPHYRINS and COPROPORPHYRINS.

Identifier: DOID:13271
Synonyms: CEP; congenital erythropoietic porphyria; deficiency of uroporphyrinogen III synthase; Erythropoietic Porphyrias; Gunther's Disease; Gunther Disease
Parent terms: is a porphyria; is a Genetic Skin Diseases
Evidence codes: IEA electronic annotation; TAS traceable author statement

Associated genes (3):
- Alas2 (aminolevulinic acid synthase 2, erythroid): implicated via orthology, IEA based on ALAS2 (Hsa)
- Fech (ferrochelatase): implicated via orthology, IEA based on FECH (Hsa)
- Uros (uroporphyrinogen III synthase): implicated, TAS (Uros<tm3Rjde>) PMID:16532394; TAS (Uros<tm1Cged>) PMID:16314073; TAS PMID:16532394 | implicated via orthology, IEA based on UROS (Hsa), Uros (Rno); IEA based on UROS (Hsa)
